GO term: homologous chromosome pairing at meiosis
Species: Canis lupus familiaris
Database: Gene Ontology annotations
Description: The meiotic cell cycle process where side by side pairing and physical juxtaposition of homologous chromosomes is created during meiotic prophase. Homologous chromosome pairing begins when the chromosome arms begin to pair from the clustered telomeres and ends when synaptonemal complex or linear element assembly is complete.
Identifier: GO:0007129
Parent terms: is a chromosome organization involved in meiotic cell cycle; part of homologous chromosome segregation
Child terms with annotated genes: synaptonemal complex assembly (15); chiasma assembly (3)
Aspect: biological process
Evidence codes: IBA biological aspect of ancestor; IEA electronic annotation

Genes annotated directly: involved in, IBA; IEA (10):
FANCD2, TERB2, MEI4, RNF212B, KASH5, PSMC3IP, TERB1, IHO1, C14orf39, RNF212

Genes annotated directly: involved in, IEA (5):
DMC1 FBXO47 MEIOB SPATA22 TEX15

Further genes annotated to more specific terms (14):
- BAG6 (BAG cochaperone 6)
- C1orf146
- HORMAD1 (HORMA domain containing 1)
- HORMAD2 (HORMA domain containing 2)
- MEIOC (meiosis specific with coiled-coil domain)
- MSH5 (mutS homolog 5)
- SYCE1 (synaptonemal complex central element protein 1)
- SYCE1L (synaptonemal complex central element protein 1 like)
- SYCE2 (synaptonemal complex central element protein 2)
- SYCE3 (synaptonemal complex central element protein 3)
- SYCP1 (synaptonemal complex protein 1)
- TEX11 (testis expressed 11)
- TEX12 (testis expressed 12)
- TRIP13 (thyroid hormone receptor interactor 13)
